RBPJL (recombination signal binding protein for immunoglobulin kappa J region like)
Homo sapiens, ChEA3 tissue library, breast

Content: genes co-expressed with the factor in samples of this tissue

Co-expressed genes (300):
VN2R9P, RP11-333E13.4, OPN5, PPATP2, RP11-398A8.1, MYT1, RP11-166J5.1, RP11-135M8__A.1, AC006427.2, AC004840.8, OR5AQ1P, RP11-313I2.7, PANK2, RP4-735N21.1, IGHVIII-5-2, PHB2P1, AC007115.3, RP11-529A4.9, MMD2, RP11-62L10.1, GU182353.1, RP11-863N1.4, RP11-15D14.1, RP11-448G4.2, SS18L2P2,
RP4-738P15.4, CTB-60E11.11, WT1, ROBO2P1, ZNF646P1, SUMO2P4, RP11-267C16.2, EIF4EBP2P1, KB-1410C5.1, KBTBD13, PLA2G4E, CEACAM18, OR5BR1P, RP11-371E8.2, RP11-69I13.1, LL22NC03-30E12.10, TMA16P2, RBBP4P3, AC073387.2, FAM170B, CTB-23I7.1, XXBAC-BCX105G6.11, C1QTNF4, RP11-529P9.1, OR7E43P,
AC093063.2, RP3-495O10.1, RP11-1365D11.1, TMEM151A, CTSL3P, IGLV3-4, KRT18P12, RP11-68L18.2, RP11-49P4.7, RRM2P4, GLB1L3, HSD3BP3, DNM1P38, RSPH6A, MAST3, SIRT2, LL22NC03-30E12.11, RP11-63K6.5, RP11-317F20.2, CXCL1P1, RPL23AP44, VWCE, RP11-454K7.2, ATP5MFP3, HMGB3P17,
CYCSP12, AC006994.3, UMODL1, MOB2, TMCO2, RP11-322L17.1, KCNB1, RP11-358N4.6, RP11-305A4.5, RP11-485C11.1, ERICH6B, GS1-115M3.4, GRIFIN, RPL17P49, IL36RN, MTHFD2P3, MTND5P4, GRXCR2, KRT8P21, OR3A5P, AKAP4, AP000859.4, EIF4EBP2P2, RP11-63E16.1, OR11H12,
XXBAC-BPG637J10.3, RASA4CP, OR13C1P, ATE1OSP, OR3A4P, LLNLF-18A12.1, NOS1AP, NKX2-1, NUP58P1, RP11-451F20.1, RP11-210L7.1, RP11-759A9.2, RP11-831F12.3, RPL35AP22, RBISP1, TBC1D28, ELF4, COMMD4, SLC22A6, RP11-588D3.1, TAS2R63P, RP11-708L7.7, RETNLB, PPP1R26P2, BMP8A,
RPL18AP2, UBTFL10, DRAXINP1, RPL7P41, AC008132.14, CRPP1, RP1-95L4.2, SPMIP2, RP11-323C15.1, SLC22A16, RP11-397J20.1, RP11-279O22.1, RP11-432M8.11, RP11-666A1.4, RP11-14I17.1, RP1-169P22.2, NXNP1, VN1R33P, GNRH2, RP11-475I24.7, CTD-2375G15.1, SLC6A6P1, CTD-3020H12.3, RP1-276J11.2, RP11-44K6.5,
PRAMEF20, ST13P20, MTCO2P25, CCL27, RPL5P5, PIGCP2, IL38, OSCP1, CBLL2, NRIP2, PRAMEF33, ZNF519P1, ATP6V0CP2, RP11-294C11.9, OR4Q1P, HDAC1P1, CTD-2014B16.1, WBP1LP1, CLN8, OR11J2P, NPSR1, PKD2L1, FNTAP2, TAS2R15P, DNAH10OS,
HCG4, WRAP73, HNRNPA1P18, RP11-310K10.1, SOHLH1, RP11-690C23.4, RP3-497J21.1, FTH1P24, RPL23AP2, RP11-359P18.6, B3GAT1, RP11-169K17.2, HSPD1P8, MTND5P7, FXYD4, RP5-1106E3.1, AC138472.4, PRR34, TMEM61, RPSAP68, RP11-366M4.8, KCNK9, FBXO24, RP11-351E7.2, NF1P11,
RPSAP39, RBM28, SNRPGP20, RP11-432M24.4, BSNDP1, RP1-253B10.2, TEKTL1, ZNF859P, NLRP8, OR8F1P, ETDB, OR4N3P, FAM180B, HMGB1P28, ZP1, VWA5B1, RP11-151G12.2, HSPD1P1, SLC39A12, RP11-609L3.2, CT45A2, ZNF431, AKR1C8, COX18, RP11-1023L17.2,
RP11-63A23.2, RP11-706O15.8, SPATA31D5P, RP11-131M6.1, LAG3, RP11-74K11.1, OTOP2, RP11-220H4.2, BMP6P1, RP11-359P18.7, CCDC172, RP11-778D9.9, RP11-448N11.2, KRT73, CYP4F44P, RP11-350E12.4, RP11-65B23.5, DNAJC19P4, SV2A, FAM197Y2, TMIGD3, ZGRF1, ITFG2, FAM197Y6, RP11-395E19.4,
LINS1, MTATP6P30, MTCYBP5, NDUFB5P1, ST13P19, CALCP, RP11-403P14.1, RP11-386G11.11, XXYAC-YM21GA2.1, OR13C4, RP11-290I21.2, LETMD1, HYCC2, SLC35F1, AC010492.5, EDDM3DP, KRT36, RP11-344N17.9, DET1, RP11-804M7.1, GGT4P, RP11-56P9.11, SPATA31E1, CTD-2119L1.1, RP11-54J7.2,
MTND2P13, NUTF2P5, PRSS48, CT45A8, NRG4, BSNDP2, KRT18P17, PSD, ZSCAN4, PGAM1P6, RP11-89K18.1, RPL23AP85, RP1-191J18.65, CCDC152, RP11-1109M24.7, SLC2A11, SIPA1, ZNF877P, RP11-496I2.7, OR4F7P, KLC3, AMBN, WDR86, TUBBP9, RP11-603B24.1
